# fuzzy hair

Organism: Mus musculus
Source: Mouse Genome Informatics, Mammalian Phenotype annotations of single-gene genotypes

covered with upright, fine, sometimes lightly curled hair

Genes whose perturbation gives this phenotype (1):
- Blff: Blff/Blff<+>

Identifier: MP:0009930
Synonyms: fine hair
Parent terms: is a abnormal hair texture
